Organism: Homo sapiens
Source: Gene Ontology annotations
Aspect: biological process
Evidence codes: IBA biological aspect of ancestor; IDA direct assay; IEA electronic annotation; IMP mutant phenotype; ISS sequence or structural similarity; TAS traceable author statement

Genes annotated directly (12):
- APOE (apolipoprotein E): involved in, IDA (has input all-cis-docosa-4,7,10,13,16,19-hexaenoic acid) PMID:24345162
- CD36 (CD36 molecule (CD36 blood group)): involved in, IMP (has input tetradecanoic acid; occurs in brain microvascular endothelial cell; part of lipid transport across blood-brain barrier; has input hexadecanoic acid; occurs in brain microvascular endothelial cell) PMID:21395585
- CPT1B (carnitine palmitoyltransferase 1B): involved in, IBA; IEA
- FABP3: involved in, IBA; IEA; ISS (occurs in heart) PMID:10224224
- FABP4: involved in, ISS; IEA
- FABP5: involved in, IMP (has input oleic acid; occurs in brain microvascular endothelial cell; part of lipid transport across blood-brain barrier; has input hexadecanoic acid; occurs in brain microvascular endothelial cell) PMID:21395585
- FABP9: involved in, IBA
- MFSD2A (MFSD2 lysolipid transporter A, lysophospholipid): involved in, ISS (has input docosahexaenoic acid; occurs in camera-type eye; has input docosahexaenoic acid; occurs in brain); IEA
- PPARG (peroxisome proliferator activated receptor gamma): acts upstream of, ISS
- SLC27A1 (solute carrier family 27 member 1): involved in, IMP (has input tetradecanoic acid; occurs in brain microvascular endothelial cell; part of lipid transport across blood-brain barrier; has input hexadecanoic acid; occurs in brain microvascular endothelial cell) PMID:21395585; IDA (has input docosahexaenoic acid; has target start location cytoplasmic side of plasma membrane; has target end location external side of plasma membrane) PMID:28035674; IMP (has input docosahexaenoic acid; occurs in brain microvascular endothelial cell; has target start location cytoplasmic side of plasma membrane; has target end location external side of plasma membrane) PMID:31091338; TAS
- SLC27A4 (solute carrier family 27 member 4): involved in, IMP (has input linoleic acid; occurs in brain microvascular endothelial cell; part of lipid transport across blood-brain barrier) PMID:21395585; TAS
- SLC27A6 (solute carrier family 27 member 6): involved in, TAS

Genes annotated directly: involved in, IEA (4):
UCP2 CPT2 FABP1 FABP2

Further genes annotated to more specific terms (36):
PROCA1, PLA2G5, ABCD3, PLA2G4A, PLA2G1B, SLC2A1, ACSL1, ABCD4, THRSP, ACSL3, PLA2G2E, ABCD1, PLA2G10, PLA2G3, PLA2G12A, SPX, ABCD2, PLA2G2F, SLC27A5, ACE, SLC27A2, PLA2G12B, BDKRB2, DRD4, SLC25A20,
OC90, DRD3, NMUR2, NMB, CPT1A, PNPLA8, PLA2G2C, PLA2G2A, RPS6KB1, DRD2, PLA2G2D

GO term: long-chain fatty acid transport
The directed movement of a long-chain fatty acid into, out of or within a cell, or between cells, by means of some agent such as a transporter or pore. A long-chain fatty acid has an aliphatic tail containing 13 to 22 carbons.
Identifier: GO:0015909
Parent terms: is a fatty acid transport
Child terms with annotated genes: carnitine shuttle (5); long-chain fatty acid import into peroxisome (4); long-chain fatty acid import into cell (11); arachidonate transport (22)
